Organism: Homo sapiens
Source: Harmonizome dataset InterPro Predicted Protein Domain Annotations
Set type: protein domain
Association: protein-protein domain associations by sequence similarity to domain signatures
Measurement: association by computational motif search

Genes (42):
ABCG1, ABCG4, ABCC3, ABCB11, ABCD2, ABCD4, ABCC8, ABCA4, CFTR, ABCA2, ABCA1, TAP2, ABCC11, ABCD3, ABCA10, ABCB6, ABCF2, ABCF1, ABCA7, ABCB7, ABCC6, TAP1, ABCE1, ABCC4, ABCC5,
ABCA12, ABCC1, ABCC12, ABCB1, ABCA5, ABCD1, ABCA3, ABCG8, ABCB10, ABCC10, ABCB5, ABCC9, ABCB8, ABCB9, ABCF3, ABCB4, ABCC2

Gene list: ABC transporter, conserved site
Link: https://www.ebi.ac.uk/interpro/entry/IPR017871
